Organism: Gallus gallus
Source: Gene Ontology annotations
Aspect: biological process
Evidence codes: IBA biological aspect of ancestor; IEA electronic annotation

Genes annotated directly (2):
- COMT (catechol-O-methyltransferase): involved in, IBA; IEA
- LRTOMT (leucine rich transmembrane and O-methyltransferase domain containing): involved in, IBA

Further genes annotated to more specific terms (2):
- ALDH2 (aldehyde dehydrogenase 2 family member)
- DBH (dopamine beta-hydroxylase)

GO term: catecholamine catabolic process
The chemical reactions and pathways resulting in the breakdown of any of a group of physiologically important biogenic amines that possess a catechol (3,4-dihydroxyphenyl) nucleus and are derivatives of 3,4-dihydroxyphenylethylamine.
Identifier: GO:0042424
Synonyms: catecholamine breakdown; catecholamine catabolism; catecholamine degradation
Parent terms: is a catecholamine metabolic process; is a catechol-containing compound catabolic process; is a biogenic amine catabolic process
Child terms with annotated genes: dopamine catabolic process (2)
